Mitochondrial pathway of apoptosis: multidomain Bcl-2 family
Homo sapiens, Enrichr library BioPlanet 2019

Set type: genes taking part in a curated pathway
Resource: https://tripod.nih.gov/bioplanet/

Genes (71):
UBL7, STS, PRKCI, CAPN3, PARK7, CAPN13, TMBIM6, BCL2, CAPN6, BOK, CAPN14, MFN1, CRYAA, MAP3K5, VDAC2, BCL2L13, ENDOG, UBL3, CAPN7, PRKCE, ITPR3, UBB, XRCC6, MFN2, UBD,
CRYAB, ITPR1, DNAJA1, CAPN2, PRKCB, HSPA1A, HSPA2, BHRF1, CAPNS1, CAPN11, HTRA2, CAPN10, UBC, UBL5, HSPA1B, HSPA6, SUMO1P1, CAPN9, TP53, CAPNS2, BCL2L15, HSPA4, CAPN5, PRNP, HSPA7,
BAX, HSPA14, PRKCH, ITPR2, AIFM1, UBL4A, BAK1, CAPN8, YWHAQ, UBL4B, PRKCQ, KRT17, PRKCG, PRKCA, PRKCZ, DAPK2, PRKCD, CAPN12, BCL2L1, PPIA, CAPN1
